lipid droplet disassembly
Gallus gallus, Gene Ontology annotations

The disaggregation of a lipid particle into its constituent components.

Identifier: GO:1905691
Synonyms: adiposome disassembly; lipid body disassembly; lipid droplet reserve breakdown; lipid particle disassembly
Parent terms: is a lipid droplet organization; is a organelle disassembly
Aspect: biological process
Evidence codes: IEA electronic annotation

Genes annotated directly (2):
- PLIN2 (perilipin 2): involved in, IEA
- PNPLA2 (patatin like phospholipase domain containing 2): involved in, IEA
